Mlf2
Mus musculus, miEAA, miRTarBase mature

microRNAs (5):
mmu-miR-15a-5p, mmu-miR-340-5p, mmu-miR-34b-5p, mmu-miR-26a-5p, mmu-miR-7b-5p
